GO term: protein folding
Species: Saccharomyces cerevisiae S288C
Database: Gene Ontology annotations
Description: The process of assisting in the covalent and noncovalent assembly of single chain polypeptides or multisubunit complexes into the correct tertiary structure.
Identifier: GO:0006457
Parent terms: is a cellular process; part of protein maturation
Child terms with annotated genes: 'de novo' protein folding (19); protein folding in endoplasmic reticulum (14); protein refolding (28)
Aspect: biological process
Evidence codes: IBA biological aspect of ancestor; IDA direct assay; IEA electronic annotation; IGI genetic interaction; IMP mutant phenotype; IPI physical interaction; ISA sequence alignment; ISS sequence or structural similarity; NAS non-traceable author statement; TAS traceable author statement

Genes annotated directly (79):
- AHA1 (Aha1p): involved in, IMP PMID:12504007; IPI with HSP82 PMID:12504007; IBA; IEA
- AIM29 (Aim29p): involved in, IDA (has input TEF2; has input TEF1) PMID:37597513
- ALF1 (Alf1p): involved in, IMP PMID:9885248
- BTN2 (Btn2p): involved in, IGI with SIS1 PMID:22718905; IMP PMID:22718905; IPI with SIS1 PMID:22718905
- CAJ1 (Caj1p): involved in, ISS PMID:8045411
- CCT2 (chaperonin-containing T-complex subunit CCT2): involved in, IDA PMID:16762366; IEA; IBA
- CCT3 (chaperonin-containing T-complex subunit CCT3): involved in, IDA PMID:16762366; IEA; IBA
- CCT4 (chaperonin-containing T-complex subunit CCT4): involved in, IDA PMID:16762366; IEA; IBA
- CCT5 (chaperonin-containing T-complex subunit CCT5): involved in, IDA PMID:16762366; IEA; IBA
- CCT6 (chaperonin-containing T-complex subunit CCT6): involved in, IDA PMID:16762366; IEA; IBA
- CCT7 (chaperonin-containing T-complex subunit CCT7): involved in, IDA PMID:16762366; IEA; IBA
- CCT8 (chaperonin-containing T-complex subunit CCT8): involved in, IDA PMID:16762366; IEA; IBA
- CHS7 (Chs7p): involved in, IMP PMID:15623581; IBA
- CIN1 (Cin1p): involved in, IGI with TUB2 PMID:2407611; IBA; ISS PMID:9215891
- CIN2 (GTPase-activating protein CIN2): involved in, IGI with TUB1 PMID:2407611
- CIN4 (Arf family GTPase CIN4): involved in, IGI with TUB2 PMID:2407611; IBA
- CNE1 (calnexin): involved in, IMP PMID:15173200; IEA; IBA
- CNS1 (HSP70/90 family co-chaperone CNS1): involved in, IPI with SSA1 PMID:15044454; IPI with HSP82 PMID:15044454; IBA
- CPR3 (peptidylprolyl isomerase CPR3): involved in, IDA PMID:7603990; IEA; IBA
- CPR6 (peptidylprolyl isomerase CPR6): involved in, IDA PMID:9927435; IPI with HSP82 PMID:9927435; IEA; IBA
- CUR1 (Cur1p): involved in, IGI with SIS1 PMID:22718905; IMP PMID:22718905; IPI with SIS1 PMID:22718905
- DMO2 (Dmo2p): involved in, IMP PMID:39753782
- ERJ5 (Erj5p): involved in, IMP PMID:17157937; IBA; IEA
- EUG1 (protein disulfide isomerase EUG1): involved in, IGI with PDI1 PMID:11157982; IBA; IEA
- FLC1 (flavin adenine dinucleotide transporter): involved in, IMP PMID:16717099
- FLC2 (flavin adenine dinucleotide transporter FLC2): involved in, IMP PMID:16717099
- FMO1 (N,N-dimethylaniline monooxygenase): involved in, IDA PMID:10077572
- FPR1 (peptidylprolyl isomerase FPR1): involved in, IMP PMID:9362068; IBA
- GIM3 (tubulin-binding prefolding complex subunit GIM3): involved in, NAS PMID:9463374; IEA; IBA
- GIM4 (tubulin-binding prefolding complex subunit GIM4): involved in, NAS PMID:9463374; IEA; IBA
- GIM5 (Gim5p): involved in, NAS PMID:9463374; IEA
- GSF2 (Gsf2p): involved in, IMP PMID:15623581
- HCH1 (Hch1p): involved in, IMP PMID:12504007; IPI with HSP82 PMID:12504007; IBA
- HSC82 (Hsp90 family chaperone HSC82): involved in, IMP PMID:7791797; IEA; IBA
- HSP10 (Hsp10p): involved in, IDA PMID:7902576; IEA; IBA
- HSP104 (chaperone ATPase HSP104): involved in, IDA PMID:9674429; IEA
- HSP26 (chaperone protein HSP26): involved in, IDA PMID:10581247; IEA
- HSP31 (glutathione-independent methylglyoxalase): involved in, IDA PMID:26306045
- HSP32 (glutathione-independent methylglyoxalase family protein): involved in, ISA PMID:26466368
- HSP33 (glutathione-independent methylglyoxalase family protein): involved in, ISA PMID:26466368
- IDS2 (Ids2p): involved in, IMP PMID:30516470
- MIA40 (Mia40p): involved in, IDA PMID:22990235; IDA (occurs in mitochondrial intermembrane space) PMID:25451030
- MPD1 (protein disulfide isomerase MPD1): involved in, IGI with PDI1 PMID:11157982
- MPD2 (protein disulfide isomerase MPD2): involved in, IGI with PDI1 PMID:11157982; IBA
- PAC10 (tubulin-binding prefolding complex subunit PAC10): involved in, NAS PMID:9463374; IEA; IBA
- PAC2 (Pac2p): involved in, IGI with TUB1 PMID:9215891
- PDI1 (protein disulfide isomerase PDI1): involved in, IMP PMID:11157982; IBA; IEA
- PFD1 (prefolding complex chaperone subunit): involved in, NAS PMID:9463374; IMP PMID:9630229; IEA; IBA
- PHB1 (prohibitin subunit PHB1): involved in, IDA PMID:10835343
- PHB2 (prohibitin subunit PHB2): involved in, IDA PMID:10835343
- PHO86 (Pho86p): involved in, IMP PMID:15623581
- PIH1 (Pih1p): involved in, IGI with HSP82 PMID:15766533; IMP PMID:15766533; IPI with HSP82 PMID:15766533
- PIM1 (ATP-dependent Lon protease PIM1): involved in, TAS PMID:9620272
- PLP1 (Plp1p): involved in, IGI with PAC10 PMID:16415341
- PLP2 (Plp2p): involved in, IDA PMID:19501098; IBA
- RDN25-1 (25S ribosomal RNA): involved in, IDA PMID:23673663
- RDN25-2 (25S ribosomal RNA): involved in, IDA PMID:23673663
- ROT1 (Rot1p): involved in, IGI with KAR2 PMID:16874095
- SBA1 (Hsp90 cochaperone SBA1): involved in, IMP PMID:9632755; IPI with HSC82 PMID:9632755; IPI with HSP82 PMID:9632755; IBA
- SHR3 (Shr3p): involved in, IMP PMID:15623581
- SIS1 (type II HSP40 co-chaperone SIS1): involved in, IMP PMID:14657253; IDA PMID:9774392; IEA; IBA
- SNL1 (Snl1p): involved in, IPI with SSA1 PMID:12105220; IPI with SSB1 PMID:12105220
- SSA1 (Hsp70 family ATPase SSA1): involved in, IDA PMID:8947547; IEA
- SSA2 (Hsp70 family chaperone SSA2): involved in, IDA PMID:7867784; IMP PMID:9448096; IEA
- SSA3 (Hsp70 family ATPase SSA3): involved in, IGI with SSA1 PMID:9789005; IGI with SSA4 PMID:9789005; IGI with SSA2 PMID:9789005
- SSA4 (Hsp70 family chaperone SSA4): involved in, IGI with SSA1 PMID:9789005; IGI with SSA3 PMID:9789005; IGI with SSA2 PMID:9789005
- SSE1 (adenyl-nucleotide exchange factor SSE1): involved in, IMP PMID:10480867; IBA
- SSZ1 (ribosome-associated complex protein SSZ1): involved in, NAS PMID:11274393
- STI1 (Hsp90 cochaperone STI1): involved in, IMP PMID:8972212
- TAH1 (Tah1p): involved in, IGI with HSP82 PMID:15766533; IMP PMID:15766533; IPI with HSP82 PMID:15766533
- TCP1 (chaperonin-containing T-complex alpha subunit TCP1): involved in, IDA PMID:16762366; IEA; IBA
- TSA1 (thioredoxin peroxidase TSA1): involved in, IDA (part of cellular response to oxidative stress) PMID:15163410; IDA (part of cellular response to heat) PMID:15163410; IMP (happens during cellular response to heat; happens during cellular response to hydrogen peroxide) PMID:15163410; IMP (part of cellular response to dithiothreitol) PMID:16251355; 1 more
- TSA2 (thioredoxin peroxidase TSA2): involved in, IDA (part of cellular response to heat) PMID:15163410
- XDJ1 (Xdj1p): involved in, IEA; ISS PMID:8045410
- YKE2 (tubulin-binding prefolding complex subunit YKE2): involved in, IMP PMID:9463374; NAS PMID:9463374; IEA; IBA
- YME1 (i-AAA protease YME1): involved in, IMP PMID:22993211
- ZIM17 (Zim17p): involved in, IMP PMID:15719019; IBA
- ZPR1 (zinc finger-containing protein ZPR1): involved in, IDA PMID:36630955; IBA
- ZUO1 (zuotin): involved in, NAS PMID:11274393

Genes annotated directly: involved in, IBA (8):
- SHE4 (She4p)
- CPR4 (peptidylprolyl isomerase family protein CPR4)
- CPR8 (peptidylprolyl isomerase family protein CPR8)
- CDC37 (Hsp90 co-chaperone CDC37)
- TCM62 (Tcm62p)
- SSE2 (adenyl-nucleotide exchange factor SSE2)
- HSP42 (heat shock protein HSP42)
- EPS1 (protein disulfide isomerase EPS1)

Genes annotated directly: involved in, IEA (31):
APJ1, ATP10, BCP1, BUD27, CDC123, COX19, COX20, DFM1, ECM10, GET3, HSM3, HSP12, HSP78, MDJ1, MGE1, MZM1, NAP1, NAS2, NAS6, NSG1, NSG2, PET100, RPN14, SCJ1, SDH8,
SEM1, SSC1, TSR4, YAR1, YDJ1, YNR021W

Genes annotated directly: involved in, IEA; IBA (6):
CPR1, CPR2, CPR5, CPR7, HSP60, HSP82

Complexes and other annotated entities (3):
- Chaperonin-containing T-complex: involved in, IDA PMID:16762366
- Prefoldin co-chaperone complex: involved in, NAS PMID:9463374
- Ribosome-associated complex: involved in, NAS PMID:11274393

Further genes annotated to more specific terms (25):
- BTT1 (CCR4-NOT core subunit BTT1)
- SSB1 (Hsp70 family ATPase SSB1)
- CHP1 (ribosome-associated Tef1p biogenesis chaperone CHP1)
- SLP1 (Slp1p)
- EMC1 (Emc1p)
- MCX1 (Mcx1p)
- EGD1 (Egd1p)
- EGD2 (Egd2p)
- KAR2 (Hsp70 family ATPase KAR2)
- EMC3 (ER membrane complex subunit EMC3)
- TEL2 (Tel2p)
- ACL4 (Acl4p)
- JEM1 (Jem1p)
- EMC5 (Emc5p)
- EMP65 (Emp65p)
- EMC4 (chaperone EMC4)
- JJJ2 (Jjj2p)
- EMC6 (Emc6p)
- SSQ1 (Hsp70 family ATPase SSQ1)
- SSB2 (Hsp70 family ATPase SSB2)
- ERO1 (ER oxidoreductin)
- EMW1 (tetratricopeptide repeat-containing protein EMW1)
- OSM1 (fumarate reductase)
- EMC2 (Emc2p)
- HGH1 (Hgh1p)
